microRNA set: negative regulation of protein phosphorylation (GO:0001933)
Species: Homo sapiens
Database: miEAA, GO Annotations indirect mature

microRNAs (1236):
hsa-miR-183-3p, hsa-miR-181b-5p, hsa-miR-155-5p, hsa-miR-497-5p, hsa-miR-519e-5p, hsa-miR-6765-3p, hsa-miR-3160-3p, hsa-miR-4524b-3p, hsa-miR-7160-5p, hsa-miR-3124-3p, hsa-miR-5688, hsa-miR-519d-5p, hsa-miR-519a-5p, hsa-miR-4736, hsa-miR-181c-5p, hsa-miR-1910-3p, hsa-miR-27b-5p, hsa-miR-1909-3p, hsa-miR-3690, hsa-miR-6790-3p, hsa-miR-1249-5p, hsa-miR-4632-5p, hsa-miR-548as-3p, hsa-miR-5693, hsa-miR-3187-5p,
hsa-miR-548h-3p, hsa-miR-548u, hsa-miR-6829-3p, hsa-miR-3910, hsa-miR-4753-3p, hsa-miR-302b-5p, hsa-miR-450b-5p, hsa-miR-1255a, hsa-miR-2278, hsa-miR-4270, hsa-miR-4664-5p, hsa-miR-214-3p, hsa-miR-5581-3p, hsa-miR-5704, hsa-miR-3145-3p, hsa-miR-3162-3p, hsa-miR-101-3p, hsa-miR-3144-5p, hsa-miR-944, hsa-miR-4738-3p, hsa-miR-515-5p, hsa-miR-5196-5p, hsa-miR-3937, hsa-miR-212-3p, hsa-miR-571,
hsa-miR-328-5p, hsa-miR-384, hsa-miR-5006-3p, hsa-miR-520d-3p, hsa-miR-6731-3p, hsa-miR-622, hsa-miR-548s, hsa-miR-221-5p, hsa-miR-6516-5p, hsa-miR-5008-5p, hsa-miR-4527, hsa-miR-485-5p, hsa-miR-7152-5p, hsa-miR-187-5p, hsa-miR-4487, hsa-miR-6763-5p, hsa-miR-5682, hsa-miR-221-3p, hsa-miR-8089, hsa-miR-6851-5p, hsa-miR-425-5p, hsa-miR-922, hsa-miR-5692c, hsa-miR-486-3p, hsa-miR-5584-5p,
hsa-miR-148b-3p, hsa-miR-616-5p, hsa-miR-3190-3p, hsa-miR-933, hsa-miR-3163, hsa-miR-7849-3p, hsa-miR-6077, hsa-miR-105-5p, hsa-miR-612, hsa-miR-3153, hsa-miR-6845-5p, hsa-miR-6720-5p, hsa-miR-526a-5p, hsa-miR-515-3p, hsa-miR-23a-3p, hsa-miR-6890-5p, hsa-miR-548f-3p, hsa-miR-675-5p, hsa-miR-1229-3p, hsa-miR-550a-3-5p, hsa-miR-373-5p, hsa-miR-4713-5p, hsa-miR-8065, hsa-miR-6721-5p, hsa-miR-373-3p,
hsa-miR-625-5p, hsa-miR-122-5p, hsa-miR-34a-5p, hsa-miR-7703, hsa-miR-3689e, hsa-miR-5787, hsa-miR-3121-3p, hsa-miR-6768-5p, hsa-miR-4697-5p, hsa-miR-4658, hsa-miR-200c-3p, hsa-let-7g-5p, hsa-miR-891a-3p, hsa-miR-3667-5p, hsa-miR-5695, hsa-miR-3149, hsa-miR-4254, hsa-miR-4786-5p, hsa-miR-138-2-3p, hsa-miR-586, hsa-miR-124-3p, hsa-miR-671-3p, hsa-miR-27b-3p, hsa-miR-18a-5p, hsa-miR-4694-3p,
hsa-miR-4305, hsa-miR-30a-5p, hsa-miR-541-5p, hsa-miR-5692b, hsa-miR-590-3p, hsa-miR-17-3p, hsa-miR-324-3p, hsa-miR-19b-2-5p, hsa-miR-29b-1-5p, hsa-miR-6083, hsa-miR-6822-5p, hsa-miR-545-3p, hsa-miR-3194-3p, hsa-miR-520a-3p, hsa-miR-5186, hsa-miR-197-5p, hsa-miR-4999-5p, hsa-miR-323a-5p, hsa-miR-1304-5p, hsa-miR-6783-5p, hsa-miR-192-5p, hsa-miR-8077, hsa-miR-92a-1-5p, hsa-miR-324-5p, hsa-miR-4755-5p,
hsa-miR-4769-5p, hsa-miR-299-5p, hsa-miR-4433a-3p, hsa-miR-6892-3p, hsa-miR-4257, hsa-miR-607, hsa-miR-450a-1-3p, hsa-miR-502-5p, hsa-miR-7162-3p, hsa-miR-4665-5p, hsa-miR-548k, hsa-miR-302a-3p, hsa-miR-6513-5p, hsa-miR-1252-3p, hsa-miR-6849-3p, hsa-miR-19a-5p, hsa-miR-377-3p, hsa-miR-421, hsa-miR-29c-3p, hsa-miR-6752-5p, hsa-miR-620, hsa-miR-1262, hsa-miR-5571-5p, hsa-let-7e-5p, hsa-miR-519e-3p,
hsa-miR-4717-5p, hsa-miR-146b-5p, hsa-miR-642a-5p, hsa-miR-766-3p, hsa-miR-4436b-3p, hsa-miR-6839-5p, hsa-miR-4298, hsa-miR-133a-3p, hsa-miR-548aj-5p, hsa-miR-4775, hsa-miR-3139, hsa-miR-3689a-5p, hsa-miR-3915, hsa-miR-3659, hsa-miR-6079, hsa-miR-148a-3p, hsa-miR-6799-5p, hsa-miR-6814-5p, hsa-miR-203b-5p, hsa-miR-149-3p, hsa-miR-6753-5p, hsa-miR-939-5p, hsa-miR-9-5p, hsa-miR-106a-5p, hsa-miR-582-5p,
hsa-miR-22-3p, hsa-miR-4718, hsa-miR-4753-5p, hsa-miR-185-5p, hsa-miR-1197, hsa-miR-4267, hsa-miR-7978, hsa-miR-3674, hsa-miR-6514-3p, hsa-miR-877-3p, hsa-miR-4534, hsa-miR-548t-5p, hsa-miR-7111-3p, hsa-miR-548g-3p, hsa-miR-539-5p, hsa-miR-663a, hsa-miR-6883-5p, hsa-miR-4652-5p, hsa-miR-4657, hsa-miR-208a-3p, hsa-miR-4776-3p, hsa-miR-4762-3p, hsa-miR-301b-3p, hsa-miR-101-5p, hsa-miR-299-3p,
hsa-miR-206, hsa-miR-6165, hsa-miR-6873-5p, hsa-miR-583, hsa-miR-10b-3p, hsa-miR-183-5p, hsa-miR-3159, hsa-miR-6752-3p, hsa-miR-216a-5p, hsa-miR-4798-3p, hsa-miR-615-5p, hsa-miR-493-5p, hsa-miR-548ac, hsa-miR-26b-5p, hsa-miR-4531, hsa-miR-184, hsa-miR-6805-5p, hsa-miR-4537, hsa-miR-4649-5p, hsa-miR-1268b, hsa-miR-6746-5p, hsa-miR-95-3p, hsa-miR-6757-3p, hsa-miR-2110, hsa-miR-4719,
hsa-miR-1248, hsa-miR-6513-3p, hsa-miR-6858-3p, hsa-miR-3680-5p, hsa-miR-6873-3p, hsa-miR-574-5p, hsa-miR-424-5p, hsa-miR-4650-3p, hsa-miR-5092, hsa-miR-8073, hsa-miR-6737-5p, hsa-miR-4438, hsa-miR-7974, hsa-miR-98-5p, hsa-miR-3194-5p, hsa-miR-372-3p, hsa-miR-514b-3p, hsa-let-7b-5p, hsa-miR-1972, hsa-miR-6883-3p, hsa-miR-5572, hsa-miR-543, hsa-miR-3065-5p, hsa-miR-4458, hsa-miR-3929,
hsa-miR-4478, hsa-miR-7155-5p, hsa-miR-520c-3p, hsa-miR-7853-5p, hsa-miR-210-3p, hsa-miR-6068, hsa-miR-548az-3p, hsa-miR-5700, hsa-miR-6847-5p, hsa-miR-1237-5p, hsa-miR-215-5p, hsa-miR-4633-3p, hsa-miR-302c-3p, hsa-miR-522-5p, hsa-miR-7112-5p, hsa-miR-6778-5p, hsa-miR-320a-3p, hsa-miR-557, hsa-miR-552-3p, hsa-miR-578, hsa-miR-6803-5p, hsa-miR-6847-3p, hsa-miR-4437, hsa-miR-3605-5p, hsa-miR-5703,
hsa-miR-4679, hsa-miR-1909-5p, hsa-miR-5000-3p, hsa-miR-3122, hsa-miR-6732-3p, hsa-miR-455-5p, hsa-miR-4752, hsa-miR-3134, hsa-miR-4713-3p, hsa-miR-130a-5p, hsa-miR-6810-5p, hsa-miR-1199-5p, hsa-miR-1252-5p, hsa-miR-4709-3p, hsa-miR-129-1-3p, hsa-miR-1255b-5p, hsa-miR-6787-5p, hsa-miR-106b-3p, hsa-miR-6744-5p, hsa-miR-6819-5p, hsa-miR-6748-5p, hsa-miR-6086, hsa-miR-517-5p, hsa-miR-1260a, hsa-miR-664a-3p,
hsa-miR-7150, hsa-miR-5697, hsa-miR-5194, hsa-miR-518f-5p, hsa-miR-6783-3p, hsa-miR-4722-3p, hsa-miR-619-5p, hsa-miR-6515-5p, hsa-miR-103a-3p, hsa-miR-6803-3p, hsa-miR-3146, hsa-miR-29a-3p, hsa-miR-1301-3p, hsa-miR-6857-5p, hsa-miR-186-3p, hsa-miR-3692-3p, hsa-miR-19b-1-5p, hsa-miR-409-3p, hsa-miR-3174, hsa-miR-498-5p, hsa-miR-6806-3p, hsa-miR-5002-3p, hsa-miR-4659a-3p, hsa-miR-564, hsa-miR-4314,
hsa-miR-383-3p, hsa-miR-3165, hsa-miR-6776-5p, hsa-miR-376a-5p, hsa-let-7b-3p, hsa-miR-4739, hsa-miR-182-3p, hsa-miR-494-5p, hsa-miR-92a-3p, hsa-miR-371b-5p, hsa-miR-331-3p, hsa-miR-4533, hsa-miR-514b-5p, hsa-miR-5589-3p, hsa-miR-1264, hsa-miR-518d-5p, hsa-miR-3529-3p, hsa-miR-7153-3p, hsa-miR-519c-5p, hsa-miR-887-5p, hsa-miR-3170, hsa-let-7f-2-3p, hsa-miR-4649-3p, hsa-miR-141-5p, hsa-miR-1253,
hsa-miR-8071, hsa-miR-4635, hsa-miR-769-3p, hsa-miR-4689, hsa-miR-449b-5p, hsa-miR-4784, hsa-let-7c-3p, hsa-miR-518c-3p, hsa-miR-510-5p, hsa-miR-3663-5p, hsa-miR-6804-3p, hsa-miR-3140-3p, hsa-miR-451b, hsa-miR-4731-5p, hsa-miR-548g-5p, hsa-miR-6501-3p, hsa-miR-7106-5p, hsa-miR-548v, hsa-miR-505-5p, hsa-miR-588, hsa-miR-4296, hsa-miR-518e-5p, hsa-miR-519b-3p, hsa-miR-3617-5p, hsa-miR-197-3p,
hsa-miR-214-5p, hsa-miR-6507-5p, hsa-miR-6790-5p, hsa-miR-188-3p, hsa-miR-627-3p, hsa-miR-548av-5p, hsa-miR-3196, hsa-miR-6893-5p, hsa-miR-639, hsa-miR-1260b, hsa-let-7c-5p, hsa-miR-4756-5p, hsa-miR-671-5p, hsa-miR-6886-3p, hsa-miR-8053, hsa-miR-6506-5p, hsa-miR-190a-3p, hsa-miR-4299, hsa-miR-548az-5p, hsa-miR-6828-5p, hsa-miR-4728-5p, hsa-miR-6846-5p, hsa-miR-3609, hsa-miR-548ax, hsa-miR-1293,
hsa-miR-6751-3p, hsa-miR-5698, hsa-miR-6867-5p, hsa-miR-194-5p, hsa-miR-6885-5p, hsa-miR-301a-5p, hsa-miR-572, hsa-miR-6830-5p, hsa-miR-3074-3p, hsa-miR-3148, hsa-miR-7161-5p, hsa-miR-641, hsa-miR-4476, hsa-miR-1306-5p, hsa-miR-6817-3p, hsa-miR-30c-5p, hsa-miR-1225-3p, hsa-miR-335-5p, hsa-miR-744-5p, hsa-miR-6795-5p, hsa-miR-7157-5p, hsa-miR-34a-3p, hsa-miR-3671, hsa-miR-6890-3p, hsa-miR-575,
hsa-miR-3663-3p, hsa-miR-657, hsa-miR-548ao-5p, hsa-miR-1267, hsa-miR-3156-3p, hsa-miR-31-3p, hsa-miR-6848-5p, hsa-miR-302b-3p, hsa-miR-23b-3p, hsa-miR-3184-3p, hsa-miR-4504, hsa-miR-125a-5p, hsa-miR-6880-5p, hsa-miR-5681a, hsa-miR-1229-5p, hsa-miR-3158-5p, hsa-miR-6785-5p, hsa-miR-3180, hsa-miR-6812-5p, hsa-miR-3150b-3p, hsa-miR-765, hsa-miR-6859-5p, hsa-miR-6791-3p, hsa-miR-449a, hsa-miR-326,
hsa-miR-6833-5p, hsa-miR-4764-5p, hsa-miR-1238-3p, hsa-miR-499a-5p, hsa-miR-6508-3p, hsa-miR-509-3-5p, hsa-miR-6736-5p, hsa-miR-6844, hsa-miR-4488, hsa-miR-140-5p, hsa-miR-190b-5p, hsa-miR-585-3p, hsa-miR-589-3p, hsa-miR-3191-3p, hsa-miR-4763-3p, hsa-miR-6833-3p, hsa-miR-6761-5p, hsa-miR-4796-3p, hsa-miR-6808-5p, hsa-miR-382-5p, hsa-miR-181d-5p, hsa-miR-6809-3p, hsa-miR-4797-5p, hsa-miR-520g-5p, hsa-miR-1307-3p,
hsa-miR-4747-5p, hsa-miR-6779-5p, hsa-miR-6794-5p, hsa-miR-4322, hsa-miR-26a-5p, hsa-miR-342-5p, hsa-miR-759, hsa-miR-6074, hsa-miR-6718-5p, hsa-miR-4511, hsa-miR-222-3p, hsa-miR-613, hsa-miR-5692a, hsa-miR-3714, hsa-miR-153-3p, hsa-miR-517c-3p, hsa-miR-374a-3p, hsa-miR-4509, hsa-miR-8059, hsa-miR-25-5p, hsa-miR-6870-5p, hsa-miR-1303, hsa-miR-3619-5p, hsa-miR-548p, hsa-miR-6747-5p,
hsa-miR-1825, hsa-miR-4525, hsa-miR-4418, hsa-miR-4676-5p, hsa-miR-429, hsa-miR-30e-5p, hsa-miR-580-5p, hsa-miR-4454, hsa-miR-450b-3p, hsa-miR-3919, hsa-miR-876-3p, hsa-miR-1205, hsa-miR-548bb-3p, hsa-miR-151a-3p, hsa-miR-8079, hsa-miR-508-3p, hsa-miR-548at-3p, hsa-miR-4645-5p, hsa-miR-6759-5p, hsa-miR-6826-5p, hsa-miR-16-5p, hsa-miR-196a-5p, hsa-miR-485-3p, hsa-miR-129-2-3p, hsa-miR-1247-3p,
hsa-miR-6836-5p, hsa-miR-4731-3p, hsa-miR-550a-5p, hsa-miR-7856-5p, hsa-miR-3200-3p, hsa-miR-4766-5p, hsa-miR-4701-5p, hsa-miR-6782-5p, hsa-miR-4802-3p, hsa-miR-3668, hsa-miR-1976, hsa-miR-92b-3p, hsa-miR-17-5p, hsa-miR-6874-5p, hsa-miR-3157-3p, hsa-miR-372-5p, hsa-miR-32-3p, hsa-miR-4668-3p, hsa-miR-5579-5p, hsa-miR-4320, hsa-miR-520d-5p, hsa-miR-558, hsa-miR-4330, hsa-miR-542-3p, hsa-miR-6741-5p,
hsa-miR-4432, hsa-miR-7110-3p, hsa-miR-198, hsa-miR-3132, hsa-miR-2277-3p, hsa-miR-2116-3p, hsa-miR-6876-5p, hsa-miR-6843-3p, hsa-miR-329-3p, hsa-miR-665, hsa-miR-4726-5p, hsa-miR-548ar-3p, hsa-miR-6765-5p, hsa-miR-548q, hsa-miR-4295, hsa-miR-6735-5p, hsa-miR-410-3p, hsa-miR-544b, hsa-miR-1185-1-3p, hsa-miR-19a-3p, hsa-miR-4791, hsa-miR-193b-5p, hsa-miR-3137, hsa-miR-3926, hsa-miR-370-5p,
hsa-miR-548e-3p, hsa-miR-548d-3p, hsa-miR-1228-3p, hsa-miR-4307, hsa-miR-371b-3p, hsa-miR-4793-5p, hsa-miR-526b-3p, hsa-miR-338-3p, hsa-miR-6512-3p, hsa-miR-130a-3p, hsa-miR-567, hsa-miR-4638-5p, hsa-miR-6893-3p, hsa-miR-4293, hsa-miR-6828-3p, hsa-miR-509-5p, hsa-miR-365a-3p, hsa-miR-371a-5p, hsa-miR-6802-5p, hsa-miR-6811-3p, hsa-miR-29b-3p, hsa-miR-5011-5p, hsa-miR-503-5p, hsa-miR-644a, hsa-miR-5685,
hsa-miR-5680, hsa-miR-6781-3p, hsa-miR-217-5p, hsa-miR-4640-5p, hsa-miR-615-3p, hsa-miR-6727-3p, hsa-miR-548aw, hsa-miR-3161, hsa-miR-5683, hsa-miR-21-5p, hsa-miR-4743-5p, hsa-miR-4486, hsa-miR-576-3p, hsa-miR-549a-3p, hsa-miR-6872-3p, hsa-miR-6762-5p, hsa-miR-4700-3p, hsa-miR-4644, hsa-miR-6798-5p, hsa-miR-1911-3p, hsa-miR-4772-3p, hsa-miR-4433a-5p, hsa-miR-1-3p, hsa-miR-548f-5p, hsa-miR-200c-5p,
hsa-miR-98-3p, hsa-miR-4456, hsa-miR-7847-3p, hsa-miR-4699-5p, hsa-miR-4468, hsa-miR-548n, hsa-miR-145-5p, hsa-miR-892c-5p, hsa-miR-4286, hsa-miR-142-3p, hsa-miR-378g, hsa-miR-4778-3p, hsa-miR-6854-5p, hsa-miR-320e, hsa-miR-3941, hsa-miR-495-3p, hsa-miR-146a-3p, hsa-miR-6800-5p, hsa-miR-3665, hsa-miR-6780a-5p, hsa-miR-6827-5p, hsa-miR-1245a, hsa-miR-3672, hsa-miR-4742-3p, hsa-miR-370-3p,
hsa-miR-363-5p, hsa-miR-4707-3p, hsa-miR-302d-3p, hsa-miR-218-5p, hsa-miR-3689f, hsa-miR-345-5p, hsa-miR-431-5p, hsa-miR-873-5p, hsa-miR-203a-5p, hsa-miR-501-5p, hsa-miR-422a, hsa-miR-6749-5p, hsa-miR-3916, hsa-miR-218-1-3p, hsa-miR-202-3p, hsa-miR-21-3p, hsa-miR-145-3p, hsa-miR-6831-5p, hsa-miR-646, hsa-miR-4502, hsa-miR-1226-3p, hsa-miR-6832-5p, hsa-miR-4648, hsa-miR-512-3p, hsa-miR-7-1-3p,
hsa-miR-7151-3p, hsa-miR-6842-5p, hsa-miR-532-3p, hsa-miR-524-5p, hsa-miR-4499, hsa-miR-4768-3p, hsa-miR-125b-5p, hsa-miR-513a-5p, hsa-miR-26a-1-3p, hsa-miR-3922-5p, hsa-miR-4779, hsa-miR-3616-3p, hsa-miR-367-5p, hsa-miR-507, hsa-miR-4746-3p, hsa-miR-4324, hsa-miR-30c-1-3p, hsa-miR-6865-5p, hsa-miR-320b, hsa-miR-6801-5p, hsa-miR-4695-5p, hsa-miR-6512-5p, hsa-miR-301a-3p, hsa-miR-4700-5p, hsa-miR-3660,
hsa-miR-195-5p, hsa-miR-1343-5p, hsa-miR-20a-3p, hsa-miR-661, hsa-miR-514a-3p, hsa-miR-4639-3p, hsa-miR-30d-5p, hsa-miR-4272, hsa-miR-1268a, hsa-miR-6868-5p, hsa-miR-3646, hsa-miR-6864-3p, hsa-miR-3141, hsa-miR-488-3p, hsa-miR-1295a, hsa-miR-767-3p, hsa-miR-5196-3p, hsa-miR-7843-5p, hsa-miR-508-5p, hsa-miR-8087, hsa-miR-4526, hsa-miR-4505, hsa-miR-3074-5p, hsa-miR-4520-3p, hsa-miR-4491,
hsa-miR-8085, hsa-miR-6766-5p, hsa-miR-449b-3p, hsa-miR-6717-5p, hsa-miR-15a-5p, hsa-miR-609, hsa-miR-6858-5p, hsa-miR-670-3p, hsa-miR-504-3p, hsa-miR-4423-3p, hsa-miR-1200, hsa-miR-2355-5p, hsa-miR-4466, hsa-miR-4729, hsa-miR-4639-5p, hsa-miR-621, hsa-miR-8063, hsa-miR-203b-3p, hsa-miR-6887-5p, hsa-miR-873-3p, hsa-miR-6500-5p, hsa-miR-8064, hsa-miR-365b-5p, hsa-miR-486-5p, hsa-miR-523-5p,
hsa-miR-4652-3p, hsa-miR-3944-5p, hsa-miR-3689c, hsa-miR-3920, hsa-miR-520g-3p, hsa-miR-3652, hsa-miR-5089-5p, hsa-miR-638, hsa-miR-216b-3p, hsa-miR-4446-5p, hsa-miR-3928-5p, hsa-miR-6751-5p, hsa-miR-942-5p, hsa-miR-1321, hsa-miR-4328, hsa-miR-6740-5p, hsa-miR-519d-3p, hsa-miR-1250-3p, hsa-miR-938, hsa-miR-520c-5p, hsa-miR-212-5p, hsa-miR-492, hsa-miR-744-3p, hsa-miR-6825-5p, hsa-miR-1827,
hsa-miR-4452, hsa-miR-3180-3p, hsa-miR-4483, hsa-miR-211-5p, hsa-miR-1285-3p, hsa-miR-6836-3p, hsa-miR-128-3p, hsa-miR-520e-3p, hsa-miR-4724-5p, hsa-miR-6780a-3p, hsa-miR-130b-5p, hsa-miR-3934-5p, hsa-miR-377-5p, hsa-miR-1207-5p, hsa-miR-1908-5p, hsa-miR-7110-5p, hsa-miR-3185, hsa-miR-4265, hsa-miR-6733-5p, hsa-miR-106b-5p, hsa-miR-4290, hsa-miR-4674, hsa-miR-126-3p, hsa-miR-4682, hsa-miR-574-3p,
hsa-miR-1277-5p, hsa-let-7f-1-3p, hsa-miR-4311, hsa-miR-18a-3p, hsa-miR-3175, hsa-miR-6769a-3p, hsa-miR-30a-3p, hsa-miR-506-5p, hsa-miR-6841-5p, hsa-miR-7-2-3p, hsa-miR-6132, hsa-miR-3658, hsa-miR-30b-5p, hsa-miR-4680-5p, hsa-miR-4310, hsa-miR-718, hsa-miR-192-3p, hsa-miR-6881-3p, hsa-miR-1468-3p, hsa-miR-548a-3p, hsa-miR-378j, hsa-miR-4717-3p, hsa-miR-4280, hsa-miR-4289, hsa-miR-208b-5p,
hsa-miR-576-5p, hsa-miR-4643, hsa-miR-7158-5p, hsa-miR-513c-5p, hsa-miR-4744, hsa-let-7a-3p, hsa-miR-96-5p, hsa-miR-3688-3p, hsa-miR-194-3p, hsa-miR-610, hsa-miR-6754-5p, hsa-miR-1288-3p, hsa-miR-106a-3p, hsa-miR-4721, hsa-miR-1304-3p, hsa-miR-637, hsa-miR-4434, hsa-miR-645, hsa-miR-4789-3p, hsa-miR-4279, hsa-miR-15a-3p, hsa-miR-203a-3p, hsa-miR-301b-5p, hsa-miR-1276, hsa-miR-6747-3p,
hsa-miR-935, hsa-miR-9500, hsa-miR-3689a-3p, hsa-miR-450a-2-3p, hsa-miR-4716-3p, hsa-let-7i-5p, hsa-miR-4662a-3p, hsa-miR-411-5p, hsa-miR-200b-5p, hsa-miR-1302, hsa-miR-375-3p, hsa-miR-3120-5p, hsa-miR-3202, hsa-miR-5002-5p, hsa-miR-5580-3p, hsa-miR-196b-5p, hsa-miR-122b-3p, hsa-miR-4789-5p, hsa-miR-6778-3p, hsa-miR-1270, hsa-miR-708-5p, hsa-miR-130b-3p, hsa-miR-939-3p, hsa-miR-548m, hsa-miR-6742-3p,
hsa-miR-3666, hsa-miR-1184, hsa-miR-6756-5p, hsa-miR-6871-3p, hsa-miR-107, hsa-miR-186-5p, hsa-miR-20b-5p, hsa-miR-4323, hsa-miR-548z, hsa-miR-4500, hsa-miR-4282, hsa-miR-423-3p, hsa-miR-484, hsa-miR-3150a-3p, hsa-miR-423-5p, hsa-miR-548c-3p, hsa-miR-141-3p, hsa-miR-378a-5p, hsa-miR-888-5p, hsa-miR-6827-3p, hsa-miR-1287-3p, hsa-miR-3613-3p, hsa-miR-302e, hsa-miR-6845-3p, hsa-miR-6807-5p,
hsa-miR-4474-5p, hsa-miR-1914-3p, hsa-miR-376a-2-5p, hsa-miR-4329, hsa-miR-4768-5p, hsa-miR-652-5p, hsa-miR-6848-3p, hsa-miR-570-3p, hsa-let-7a-5p, hsa-miR-30b-3p, hsa-miR-6769a-5p, hsa-miR-365a-5p, hsa-miR-1295b-3p, hsa-miR-3123, hsa-miR-3199, hsa-miR-3622a-5p, hsa-miR-940, hsa-miR-182-5p, hsa-miR-5192, hsa-miR-6739-5p, hsa-miR-5684, hsa-miR-25-3p, hsa-miR-29a-5p, hsa-miR-4659b-3p, hsa-miR-582-3p,
hsa-miR-4654, hsa-miR-3169, hsa-miR-4785, hsa-miR-4786-3p, hsa-miR-330-5p, hsa-miR-4284, hsa-miR-761, hsa-miR-6860, hsa-miR-6753-3p, hsa-miR-4455, hsa-miR-4755-3p, hsa-miR-519c-3p, hsa-miR-132-3p, hsa-miR-6777-3p, hsa-miR-6771-3p, hsa-miR-3135a, hsa-miR-146a-5p, hsa-miR-1233-5p, hsa-miR-3907, hsa-miR-4723-5p, hsa-miR-18b-3p, hsa-miR-6770-5p, hsa-miR-3622b-5p, hsa-miR-4268, hsa-miR-510-3p,
hsa-miR-6722-3p, hsa-miR-4302, hsa-miR-6796-5p, hsa-miR-340-3p, hsa-miR-208b-3p, hsa-miR-764, hsa-miR-1297, hsa-miR-466, hsa-miR-4732-5p, hsa-miR-122-3p, hsa-miR-1273h-5p, hsa-miR-4667-5p, hsa-miR-1251-5p, hsa-miR-581, hsa-miR-2115-5p, hsa-miR-298, hsa-miR-628-3p, hsa-miR-6840-3p, hsa-miR-562, hsa-miR-6815-5p, hsa-miR-2276-5p, hsa-miR-3908, hsa-let-7f-5p, hsa-miR-6082, hsa-miR-127-5p,
hsa-miR-5690, hsa-miR-6842-3p, hsa-miR-205-5p, hsa-miR-6090, hsa-miR-1275, hsa-miR-625-3p, hsa-miR-367-3p, hsa-miR-875-3p, hsa-miR-1287-5p, hsa-miR-4783-3p, hsa-miR-650, hsa-miR-7111-5p, hsa-miR-200a-5p, hsa-miR-147a, hsa-miR-3689b-3p, hsa-miR-4663, hsa-miR-374b-5p, hsa-miR-3192-3p, hsa-miR-4716-5p, hsa-miR-302d-5p, hsa-miR-651-3p, hsa-miR-5582-5p, hsa-miR-302a-5p, hsa-miR-8062, hsa-miR-125b-1-3p,
hsa-miR-340-5p, hsa-miR-6821-3p, hsa-miR-3650, hsa-miR-6731-5p, hsa-miR-4516, hsa-miR-4743-3p, hsa-miR-24-3p, hsa-miR-5001-3p, hsa-miR-5589-5p, hsa-miR-135b-3p, hsa-miR-7704, hsa-miR-4673, hsa-miR-100-5p, hsa-miR-3664-3p, hsa-miR-3125, hsa-miR-7107-3p, hsa-miR-6771-5p, hsa-miR-4536-5p, hsa-miR-4524b-5p, hsa-miR-490-3p, hsa-miR-93-5p, hsa-miR-642b-3p, hsa-miR-200a-3p, hsa-miR-6852-5p, hsa-miR-675-3p,
hsa-miR-483-5p, hsa-miR-6124, hsa-miR-520b-3p, hsa-miR-548av-3p, hsa-miR-3133, hsa-miR-494-3p, hsa-miR-34c-5p, hsa-miR-6838-5p, hsa-miR-150-5p, hsa-miR-4465, hsa-miR-619-3p, hsa-miR-140-3p, hsa-miR-633, hsa-miR-7113-5p, hsa-miR-3115, hsa-miR-3689d, hsa-miR-6738-5p, hsa-miR-20a-5p, hsa-miR-7846-3p, hsa-miR-1265, hsa-miR-6741-3p, hsa-miR-193b-3p, hsa-miR-155-3p, hsa-miR-32-5p, hsa-miR-4259,
hsa-miR-512-5p, hsa-miR-93-3p, hsa-miR-374a-5p, hsa-miR-362-3p, hsa-miR-4773, hsa-miR-6745, hsa-miR-28-5p, hsa-miR-7109-5p, hsa-miR-6800-3p, hsa-miR-19b-3p, hsa-miR-4690-3p, hsa-miR-6887-3p, hsa-miR-4435, hsa-miR-4306, hsa-miR-10a-5p, hsa-miR-7977, hsa-miR-4653-3p, hsa-miR-4668-5p, hsa-miR-4262, hsa-miR-6732-5p, hsa-miR-2052, hsa-miR-4801, hsa-miR-628-5p, hsa-miR-4291, hsa-miR-4518,
hsa-miR-4722-5p, hsa-miR-1271-3p, hsa-miR-455-3p, hsa-miR-617, hsa-miR-297, hsa-miR-10b-5p, hsa-miR-6878-5p, hsa-miR-1185-2-3p, hsa-miR-802, hsa-miR-1537-5p, hsa-miR-4441, hsa-miR-1323, hsa-miR-3927-5p, hsa-miR-4701-3p, hsa-miR-3187-3p, hsa-miR-329-5p, hsa-miR-4681, hsa-miR-27a-3p, hsa-miR-30c-2-3p, hsa-miR-4672, hsa-miR-7158-3p, hsa-miR-1343-3p, hsa-miR-603, hsa-miR-6818-5p, hsa-miR-26a-2-3p,
hsa-miR-548ah-5p, hsa-miR-363-3p, hsa-miR-654-3p, hsa-miR-3144-3p, hsa-miR-6796-3p, hsa-miR-506-3p, hsa-miR-6769b-5p, hsa-miR-4460, hsa-miR-1266-5p, hsa-miR-519b-5p, hsa-miR-20b-3p, hsa-miR-519a-3p, hsa-miR-6797-5p, hsa-miR-520h, hsa-miR-1245b-3p, hsa-miR-1233-3p, hsa-miR-200b-3p, hsa-miR-3201, hsa-miR-181a-5p, hsa-miR-489-3p, hsa-miR-3913-5p, hsa-miR-6794-3p, hsa-miR-4471, hsa-miR-365b-3p, hsa-miR-3924,
hsa-miR-3678-3p, hsa-miR-8082, hsa-miR-143-5p, hsa-miR-125a-3p, hsa-miR-4477a, hsa-miR-6884-5p, hsa-miR-6772-5p, hsa-miR-4260, hsa-miR-890, hsa-miR-454-3p, hsa-miR-4651, hsa-miR-4430, hsa-miR-193a-3p, hsa-miR-152-3p, hsa-miR-4787-5p, hsa-miR-6816-5p, hsa-miR-3662, hsa-miR-330-3p, hsa-miR-15b-5p, hsa-miR-1228-5p, hsa-miR-5010-5p, hsa-miR-95-5p, hsa-miR-361-5p, hsa-miR-6755-3p, hsa-miR-6805-3p,
hsa-miR-6750-5p, hsa-miR-4777-5p, hsa-miR-4793-3p, hsa-miR-6089, hsa-miR-6499-3p, hsa-miR-5691, hsa-miR-4436a, hsa-miR-5189-5p, hsa-miR-6069, hsa-miR-760, hsa-miR-4252, hsa-miR-4698, hsa-miR-1298-5p, hsa-miR-6855-5p, hsa-miR-369-3p, hsa-miR-3927-3p, hsa-miR-208a-5p, hsa-miR-8054, hsa-miR-6882-3p, hsa-miR-3943, hsa-miR-608, hsa-miR-889-5p, hsa-miR-4781-3p, hsa-miR-548ay-3p, hsa-miR-3689b-5p,
hsa-miR-6131, hsa-miR-590-5p, hsa-miR-6511a-5p, hsa-miR-8485, hsa-miR-643, hsa-miR-548x-5p, hsa-miR-4524a-5p, hsa-miR-6788-5p, hsa-miR-142-5p, hsa-miR-3612, hsa-miR-6729-5p, hsa-miR-6806-5p, hsa-miR-3135b, hsa-miR-8052, hsa-miR-2467-3p, hsa-miR-8078, hsa-miR-642a-3p, hsa-miR-7-5p, hsa-miR-6879-5p, hsa-miR-144-3p, hsa-miR-509-3p, hsa-miR-222-5p, hsa-miR-500a-3p, hsa-miR-3138, hsa-miR-6892-5p,
hsa-miR-5088-3p, hsa-let-7d-5p, hsa-miR-3692-5p, hsa-miR-4281, hsa-miR-4477b, hsa-miR-6503-5p, hsa-miR-3928-3p, hsa-miR-3685, hsa-miR-6789-3p, hsa-miR-4278, hsa-miR-4645-3p
